COMMD6
Homo sapiens, miEAA, NPInter mature

microRNAs (116):
hsa-miR-106a-3p, hsa-miR-106b-3p, hsa-miR-1229-3p, hsa-miR-1231, hsa-miR-1298-5p, hsa-miR-130a-3p, hsa-miR-130b-3p, hsa-miR-132-3p, hsa-miR-136-3p, hsa-miR-138-2-3p, hsa-miR-142-3p, hsa-miR-1468-5p, hsa-miR-154-3p, hsa-miR-16-2-3p, hsa-miR-17-3p, hsa-miR-181a-3p, hsa-miR-181b-5p, hsa-miR-181c-3p, hsa-miR-181d-5p, hsa-miR-182-3p, hsa-miR-185-3p, hsa-miR-18a-3p, hsa-miR-18b-5p, hsa-miR-197-3p, hsa-miR-200a-3p,
hsa-miR-200b-5p, hsa-miR-200c-3p, hsa-miR-20a-3p, hsa-miR-20b-3p, hsa-miR-2113, hsa-miR-212-5p, hsa-miR-218-2-3p, hsa-miR-224-3p, hsa-miR-23a-3p, hsa-miR-23b-3p, hsa-miR-29a-3p, hsa-miR-301a-3p, hsa-miR-301b-3p, hsa-miR-302a-3p, hsa-miR-302b-3p, hsa-miR-302c-3p, hsa-miR-302d-3p, hsa-miR-302e, hsa-miR-3120-3p, hsa-miR-3130-3p, hsa-miR-3148, hsa-miR-3163, hsa-miR-324-3p, hsa-miR-335-3p, hsa-miR-33a-3p,
hsa-miR-33b-3p, hsa-miR-340-5p, hsa-miR-34a-3p, hsa-miR-34c-5p, hsa-miR-369-3p, hsa-miR-372-3p, hsa-miR-373-3p, hsa-miR-374c-5p, hsa-miR-376a-3p, hsa-miR-376b-3p, hsa-miR-376c-3p, hsa-miR-378a-5p, hsa-miR-378b, hsa-miR-378c, hsa-miR-378d, hsa-miR-378e, hsa-miR-378f, hsa-miR-378h, hsa-miR-378i, hsa-miR-410-3p, hsa-miR-422a, hsa-miR-4262, hsa-miR-4272, hsa-miR-4288, hsa-miR-429,
hsa-miR-4295, hsa-miR-4306, hsa-miR-449a, hsa-miR-449b-3p, hsa-miR-454-3p, hsa-miR-4644, hsa-miR-466, hsa-miR-487a-3p, hsa-miR-489-3p, hsa-miR-500a-3p, hsa-miR-517b-3p, hsa-miR-519a-3p, hsa-miR-519b-3p, hsa-miR-519c-3p, hsa-miR-519d-3p, hsa-miR-520a-3p, hsa-miR-520b-3p, hsa-miR-520c-3p, hsa-miR-520d-3p, hsa-miR-520e-3p, hsa-miR-522-3p, hsa-miR-526b-3p, hsa-miR-542-3p, hsa-miR-548a-5p, hsa-miR-548i,
hsa-miR-548j-5p, hsa-miR-548t-5p, hsa-miR-5590-3p, hsa-miR-582-3p, hsa-miR-586, hsa-miR-606, hsa-miR-632, hsa-miR-655-3p, hsa-miR-656-3p, hsa-miR-664a-3p, hsa-miR-744-3p, hsa-miR-770-5p, hsa-miR-875-3p, hsa-miR-877-3p, hsa-miR-93-3p, hsa-miR-944
